Gene set: TRAF6 mediated IRF7 activation
Species: Homo sapiens
Database: Harmonizome dataset Reactome Pathways 2014
Link: http://www.reactome.org/PathwayBrowser/#/R-HSA-933541
Set type: pathway

Genes (32):
- CREBBP (CREB binding lysine acetyltransferase)
- DHX36 (DEAH-box helicase 36)
- EP300 (EP300 lysine acetyltransferase)
- IFIH1 (interferon induced with helicase C domain 1)
- IFNA1 (interferon alpha 1)
- IFNA10 (interferon alpha 10)
- IFNA14 (interferon alpha 14)
- IFNA16 (interferon alpha 16)
- IFNA17 (interferon alpha 17)
- IFNA2 (interferon alpha 2)
- IFNA21 (interferon alpha 21)
- IFNA4 (interferon alpha 4)
- IFNA5 (interferon alpha 5)
- IFNA6 (interferon alpha 6)
- IFNA7 (interferon alpha 7)
- IFNA8 (interferon alpha 8)
- IFNB1 (interferon beta 1)
- IKBKE (inhibitor of nuclear factor kappa B kinase subunit epsilon)
- IRF1 (interferon regulatory factor 1)
- IRF2 (interferon regulatory factor 2)
- IRF3 (interferon regulatory factor 3)
- IRF7 (interferon regulatory factor 7)
- MAVS (mitochondrial antiviral signaling protein)
- MYD88 (MYD88 innate immune signal transduction adaptor)
- RIGI (RNA sensor RIG-I)
- RNF135 (ring finger protein 135)
- SIKE1 (suppressor of IKBKE 1)
- TANK (TRAF family member associated NFKB activator)
- TBK1 (TANK binding kinase 1)
- TRAF2 (TNF receptor associated factor 2)
- TRAF6 (TNF receptor associated factor 6)
- TRIM25 (tripartite motif containing 25)
